phagosome maturation (GO:0090382)
Caenorhabditis elegans, WormEnrichr library GO Biological Process AutoRIF Predicted zscore

Set type: genes predicted for the term from their co-expression with genes already linked to it

Genes (200):
sqst-1, B0546.4, ksr-1, rab-14, Y48G1C.12, dpy-21, C16H3.3, nosr-1, ZK1053.4, F09G2.2, pola-1, ten-1, snx-27, F19C6.2, C07D10.5, lin-66, F33E2.5, nhr-46, rho-1, cht-1, lgg-2, ceh-58, cap-2, cpt-1, F13C5.2,
epc-1, cbp-1, rab-8, skr-21, F38B7.3, K10B3.5, attf-2, F36D4.5, C09E7.4, fbxc-51, cap-1, C35E7.5, efn-4, cls-3, atg-18, F53A2.9, mig-38, pbrm-1, F52D10.2, hrpa-1, mbk-2, dpy-27, epg-9, R10E4.1, nova-1,
coh-1, inx-3, C01G6.4, nhl-3, spk-1, ldb-1, let-60, chd-3, elof-1, F18C5.10, miz-1, T09B4.5, cdc-25.2, csk-1, nhr-20, hpk-1, let-418, unc-84, lgl-1, F18H3.4, T23C6.4, atg-2, baz-2, cey-1, swsn-4,
pix-1, gmeb-1, hrpr-1, M163.1, hmg-1.2, T24B8.3, nsy-1, K04B12.2, hel-1, hmp-1, sys-1, mec-8, ztf-13, cam-1, F31A3.5, ogt-1, swsn-1, xpo-1, skr-19, C06E1.1, lsy-22, epn-1, ing-3, sek-1, dlg-1,
atf-6, nrd-1, unc-108, nra-3, sop-2, ekl-4, C52B9.8, sam-10, dct-1, lgg-1, cdc-14, F57G12.1, EEED8.2, ztf-29, ceh-20, let-526, swan-2, bet-2, spc-1, cst-1, bath-43, ced-9, set-16, Y44A6C.1, dip-2,
elt-1, pkn-1, tam-1, igcm-3, htz-1, C05D9.7, egl-27, zfp-1, ebax-1, nhr-49, F48F7.6, wnk-1, tres-1, bath-9, R04E5.8, dnj-14, T28B8.1, his-72, hmr-1, ags-3, gei-4, toca-1, C06B8.7, EEED8.15, lido-9,
F46H5.4, apb-1, asd-1, mig-10, F59C12.3, nfyb-1, daf-1, die-1, F20C5.6, alg-2, flcn-1, pxd-1, rsp-4, ubc-3, ZK484.3, pqn-53, C33A11.2, gsp-2, swsn-7, F09C8.2, mig-2, F54B11.5, kal-1, dsh-1, dao-5,
ain-2, bet-1, epg-7, chd-7, pqn-21, T26C12.3, spat-3, cit-1.2, let-607, K10C3.4, sax-3, C06A6.2, afd-1, rbr-2, fox-1, tbc-1, cnt-2, dpy-22, sli-1, sam-4, chdp-1, jmjd-2, T19H5.4, puf-9, sdn-1
